# ZBTB16 (zinc finger and BTB domain containing 16)

Organism: Homo sapiens
Source: ChEA3, Enrichr query co-occurrence library
Content: the 300 genes that most often appear with the factor in gene lists submitted for enrichment analysis

Co-occurring genes (297):
FKBP5, EGR1, PDK4, DDIT4, DLEC1, FOS, TSC22D3, CXCL10, KLF9, DUSP12, BHLHE40, TXNIP, CDKN1A, IRS2, SGK1, PGAP3, PXDN, PTP4A3, TINAGL1, KLF4, TGFBR3, JUN, CEBPD, BTG2, BCL6,
LPL, TNS1, ADAMTS1, ZFP36, PIK3R1, FAM107A, NFKBIA, ATF3, RGS2, GPX3, ALDH1A1, MRTFA, KLF15, THBS1, NR4A1, FOSB, CD36, MAFB, FMO4, TIMP3, LRIG1, PLPPR3, CXCR4, DUSP6, HOOK2,
CCN2, CXCL12, AURKB, FOXO3, MT2A, NCOA3, KIT, ADRB2, GADD45B, PLPP3, DDR2, CCN1, NDRG1, JUNB, SORBS1, ERRFI1, NTRK2, GLUL, EPAS1, LIFR, SERPINB8, NFIB, RORA, NFIA, KLF6,
MYC, CAVIN2, SOCS2, NFIL3, APOD, CCND1, HHAT, PFKFB3, ACSL1, C3, GSN, RHOB, CLU, G0S2, ZBTB20, HECA, ANK1, FOXO1, CCND2, ANGPTL4, SOCS3, EGR2, GADD45G, FABP4, FOSL2,
ADM, MYLK, ATP1A2, TGFBI, NR4A2, CFH, CXXC1, S100A8, DPYSL2, ARID5B, PTGS2, IGFBP3, MGLL, IGFBP5, CA2, IGF1, EDNRB, FGFR1, ETS2, LCN2, PLIN4, NFIX, CRYAB, AKAP12, MEF2C,
FN1, SERPINE1, MLF2, ID1, VIM, ID2, MGP, RASD1, CEBPB, ENPP2, CPA4, CYP1B1, COL1A1, SLC2A1, RETREG1, RGCC, CRISPLD2, PPARG, SORL1, CITED2, EGR3, POLR2D, ANXA1, S100A9, HOOK1,
ENC1, CFD, OGN, EFEMP1, CD163, OSER1, AQP1, LPIN1, EBF1, MAF, PTGDS, MAFF, AHNAK, PPARGC1A, FADS1, CCL2, IGFBP2, COL4A1, CNTN1, NNMT, NR4A3, ZEB2, CADM1, DCN, EMP1,
HSPB1, KLF2, LPAR1, USP2, ID3, MME, CTDSP2, GHR, PDZD2, IER3, NDRG2, ABCA1, SFRP1, EGFR, ETS1, VSIG2, HPGD, SMAD3, MTSS1, S1PR1, CELSR1, CD44, VCAN, SELENOP, SYNE1,
GADD45A, DUSP4, CAV1, CEBPA, LGALS1, SLIT1, VCAM1, NPRL3, IGFBP4, IGF1R, TCF7L2, KCNMA1, IQGAP2, CELF2, TGM2, VWF, PER2, CACNA1A, APOE, F13A1, IGFBP6, SULF2, MAP3K6, SYNM, LYVE1,
ZFHX3, MAOA, NEDD4L, CHD6, VEGFA, SDC4, ZFP36L1, COL5A1, SLC2A3, HTRA1, RHOU, NRP1, AFF3, ACACB, SERPINE2, IRS1, MERTK, HIF3A, KLF10, CD74, IFIT3, PAEP, LGALSL, EPHX1, GJA1,
NR1D1, TPPP3, MEIS2, THBD, CA4, ARRDC3, GALNT18, ACTA2, PCDHB16, ATP1B1, RUNX1, POSTN, SPARCL1, NAV2, MATN2, DUSP5, SESN1, NREP, CSRNP1, PXMP2, NCOR2, AKR1B1, MN1, SOX9, NR2F2,
DACH1, GDF15, PSMA7, TACC2, CD14, TPM1, HSD11B1, LGALS3, ITM2C, FBN1, HSPB8, TFRC, HMOX1, PHLDA1, FBXO32, SMIM29, PDPK1, SIK1, BCL2, MAMDC2, SLC7A2, TRAF3
